Organism: Schizosaccharomyces pombe
Source: PomBase single-locus phenotype annotations (part 3 of 7)

Genes whose perturbation gives this phenotype, continued:
- nvj2: nvj2delta (deletion, microscopy) PMID:23697806
- ilv3 (dihydroxy-acid dehydratase): ilv3delta (deletion, microscopy) PMID:23697806
- elo2: elo2delta (deletion, microscopy) PMID:23697806
- SPOM_SPCC1682.06: SPCC1682.06delta (deletion, microscopy) PMID:23697806
- rpn502: rpn502delta (deletion, microscopy) PMID:23697806
- tps2 (trehalose-phosphate synthase Tps2): tps2delta (deletion, microscopy) PMID:23697806
- SPOM_SPCC70.04C: npr1delta (deletion, microscopy) PMID:23697806
- uvi31: uvi31delta (deletion, microscopy) PMID:23697806
- ape4: ape4delta (deletion, microscopy) PMID:23697806
- SPOM_SPBC16C6.01C (lysine methyltransferase): SPBC16C6.01cdelta (deletion, microscopy) PMID:23697806
- SPOM_SPBC1348.04: SPBC1348.04delta (deletion, microscopy) PMID:23697806
- eng2: eng2delta (deletion, microscopy) PMID:23697806
- dal52: dal52delta (deletion, microscopy) PMID:23697806
- duf8901: duf8901delta (deletion, microscopy) PMID:23697806
- isp6: isp6delta (deletion, microscopy) PMID:23697806
- gcn2: gcn2-F1066A,R1067L (amino_acid_mutation, Not assayed or wild type, cell growth assay) PMID:28771613
- mug97: mug97delta (deletion, microscopy) PMID:23697806; mug97delta (deletion, microscopy) PMID:15797925
- rpl802: rpl802delta (deletion, microscopy) PMID:23697806
- tsp0: tsp0delta (deletion, microscopy) PMID:23697806
- ura1: ura1delta (deletion, microscopy) PMID:23697806
- mvp1: mvp1delta (deletion, microscopy) PMID:23697806
- gal10: gal10delta (deletion, microscopy) PMID:23697806
- mnl1: mnl1delta (deletion, microscopy) PMID:23697806
- tyw3: tyw3delta (deletion, microscopy) PMID:23697806
- csr101 (sec14 family protein): csr101delta (deletion, microscopy) PMID:23697806
- isp5: isp5delta (deletion, microscopy) PMID:23697806
- tif452 (translation initiation factor eIF4E, 4F complex E subunit): tif452delta (deletion, microscopy) PMID:23697806
- opi10: opi10delta (deletion, microscopy) PMID:23697806
- met1: met1delta (deletion, microscopy) PMID:23697806
- SPOM_SPAC824.09C: age1delta (deletion, microscopy) PMID:23697806
- SPOM_SPBC17G9.12C: SPBC17G9.12cdelta (deletion, microscopy) PMID:23697806
- set7: set7delta (deletion, microscopy) PMID:23697806
- ubp4: ubp4delta (deletion, microscopy) PMID:23697806
- mde7 (RNA-binding protein Mde7): mde7delta (deletion, microscopy) PMID:23697806
- SPOM_SPAC750.07C: SPAC750.07cdelta (deletion, microscopy) PMID:23697806
- chk1: chk1delta (deletion, microscopy) PMID:23697806
- atg3: atg3delta (deletion, microscopy) PMID:23697806
- SPOM_SPAC1039.02: efn2delta (deletion, microscopy) PMID:23697806
- mdl1: mdl1delta (deletion, microscopy) PMID:23697806
- SPOM_SPCP20C8.01C: SPCP20C8.01cdelta (deletion, microscopy) PMID:23697806
- pfa5: pfa5delta (deletion, microscopy) PMID:23697806
- hba1: hba1delta (deletion, microscopy) PMID:23697806
- pho7: pho7delta (deletion, microscopy) PMID:23697806
- pat10: pat10delta (deletion, microscopy) PMID:23697806
- mni1: mni1delta (deletion, microscopy) PMID:23697806
- rrp1: rrp1delta (deletion, microscopy) PMID:23697806
- tsf1 (translation elongation factor EF-Ts Tsf1): tsf1delta (deletion, microscopy) PMID:23697806
- mtd1: mtd1delta (deletion, microscopy) PMID:23697806
- snx3: snx3delta (deletion, microscopy) PMID:23697806
- pabp (major poly(A) binding protein Pabp/Pab1): pabpdelta (deletion, microscopy) PMID:23697806
- cxr1: cxr1delta (deletion, microscopy) PMID:23697806
- swi6 (heterochromatin (HP1) family chromodomain protein Swi6): swi6delta (deletion, microscopy) PMID:23697806
- agp3: agp3delta (deletion, microscopy) PMID:23697806
- nud3: nud3delta (deletion, microscopy) PMID:23697806
- vta1 (Vts1 family protein): vta1delta (deletion, microscopy) PMID:23697806
- mug166: mug166delta (deletion, microscopy) PMID:23697806
- cox19: cox19delta (deletion, microscopy) PMID:23697806
- SPOM_SPAC11D3.14C: oxp2delta (deletion, microscopy) PMID:23697806
- SPOM_SPAC823.09C (threonine aspartase): SPAC823.09cdelta (deletion, microscopy) PMID:23697806
- pex19: pex19delta (deletion, microscopy) PMID:23697806
- rpl14: rpl14delta (deletion, microscopy) PMID:23697806
- coa4: coa4delta (deletion, microscopy) PMID:23697806
- sor1: sor1delta (deletion, microscopy) PMID:23697806
- tgp1: tgp1delta (deletion, microscopy) PMID:23697806
- coa5 (cytochrome c oxidase assembly protein Coa5): coa5delta (deletion, microscopy) PMID:23697806
- msp1: msp1delta (deletion, microscopy) PMID:23697806
- SPOM_SPAC22H10.08: SPAC22H10.08delta (deletion, microscopy) PMID:23697806
- mmp2: mmp2delta (deletion, microscopy) PMID:23697806
- lig4 (DNA repair ligase Lig4): lig4delta (deletion, microscopy) PMID:23697806
- hnt3: hnt3delta (deletion, microscopy) PMID:23697806
- mis20: mis20delta (deletion, microscopy) PMID:23697806
- chr4 (SEL1/TPR repeat protein1, 3-beta-glucan synthase regulatory factor Chf3/Chr4): chr4delta (deletion, microscopy) PMID:23697806
- ilv5: ilv5delta (deletion, microscopy) PMID:23697806
- SPOM_SPCC757.11C: SPCC757.11cdelta (deletion, microscopy) PMID:23697806
- SPOM_SPBC713.09: SPBC713.09delta (deletion, microscopy) PMID:23697806
- snf59: snf59delta (deletion, microscopy) PMID:23697806
- lsc1 (Lsk1 associated cyclin): lsc1delta (deletion, microscopy) PMID:23697806
- cox18: cox18delta (deletion, microscopy) PMID:23697806
- yap18: yap18delta (deletion, microscopy) PMID:23697806
- ypf1: ypf1delta (deletion, microscopy) PMID:23697806
- SPOM_SPCC1494.08C: SPCC1494.08cdelta (deletion, microscopy) PMID:23697806
- rad8: rad8delta (deletion, microscopy) PMID:23697806
- SPOM_SPAC3A11.11C: SPAC3A11.11cdelta (deletion, microscopy) PMID:23697806
- afg1: afg1delta (deletion, microscopy) PMID:23697806
- coq8: coq8delta (deletion, microscopy) PMID:23697806
- csc1: csc1delta (deletion, microscopy) PMID:23697806
- SPOM_SPAC1399.01C: SPAC1399.01cdelta (deletion, microscopy) PMID:23697806
- rpp201: rpp201delta (deletion, microscopy) PMID:23697806
- duf89: duf89delta (deletion, microscopy) PMID:23697806
- ecm33: ecm33delta (deletion, microscopy) PMID:23697806
- SPOM_SPBC215.01 (GTPase-activating protein): gyp4delta (deletion, microscopy) PMID:23697806
- vps1302 (lipid transfer protein): vps1302delta (deletion, microscopy) PMID:23697806
- fzr2: fzr2delta (deletion, microscopy) PMID:23697806
- cbp8 (protein Cbp8): cbp8delta (deletion, microscopy) PMID:23697806
- sec67 (translocation subcomplex subunit Sec72): sec67delta (deletion, microscopy) PMID:23697806
- rpl44: rpl44delta (deletion, microscopy) PMID:23697806
- fub2: fub2delta (deletion, microscopy) PMID:23697806
- wtf16: wtf16delta (deletion, microscopy) PMID:23697806
- SPOM_SPBC1539.02: SPBC1539.02delta (deletion, microscopy) PMID:23697806
- iss10: iss10delta (deletion, microscopy) PMID:23697806
- spf31: spf31delta (deletion, microscopy) PMID:23697806
- spk1: spk1delta (deletion, microscopy) PMID:23697806
- ies4: ies4delta (deletion, microscopy) PMID:23697806
- tip41: tip41delta (deletion, microscopy) PMID:23697806; tip41delta (deletion, microscopy) PMID:16297994
- mug28: mug28delta (deletion, microscopy) PMID:23697806
- SPOM_SPCC417.09C: sdr1delta (deletion, microscopy) PMID:23697806
- SPOM_SPCC63.13: SPCC63.13delta (deletion, microscopy) PMID:23697806
- SPOM_SPAC11D3.16C: SPAC11D3.16cdelta (deletion, microscopy) PMID:23697806
- pyp1: pyp1delta (deletion, microscopy) PMID:7937842
- scn3: scn3delta (deletion, microscopy) PMID:23697806
- fis1: fis1delta (deletion, microscopy) PMID:23697806
- vps17: vps17delta (deletion, microscopy) PMID:23697806
- ure7: ure7delta (deletion, microscopy) PMID:23697806
- ape2: ape2delta (deletion, microscopy) PMID:23697806
- sap18: sap18delta (deletion, microscopy) PMID:23697806
- pcd1: pcd1delta (deletion, microscopy) PMID:23697806
- trm12: trm12delta (deletion, microscopy) PMID:23697806
- pdx1: pdx1delta (deletion, microscopy) PMID:23697806
- pus7: pus7delta (deletion, microscopy) PMID:23697806
- SPOM_SPAC1705.02: SPAC1705.02delta (deletion, microscopy) PMID:23697806
- get3: get3delta (deletion, microscopy) PMID:23697806
- fus1: fus1delta (deletion, microscopy) PMID:23697806
- jmj4: jmj4delta (deletion, microscopy) PMID:23697806
- mak1 (phosphorelay sensor kinase Mak1): mak1delta (deletion, microscopy) PMID:23697806; mak1delta (deletion, microscopy) PMID:11758939
- glo1 (glyoxalase I glo1): glo1delta (deletion, microscopy) PMID:23697806
- duc2: duc2delta (deletion, microscopy) PMID:23697806
- lcb4: lcb4delta (deletion, microscopy) PMID:23697806
- cyp7: cyp7delta (deletion, microscopy) PMID:23697806
- fml1: fml1delta (deletion, microscopy) PMID:23697806
- fma2: fma2delta (deletion, microscopy) PMID:23697806
- rok1 (ATP-dependent RNA helicase Rok1): rok1delta (deletion, microscopy) PMID:23697806
- wss2: wss2delta (deletion, microscopy) PMID:23697806
- stp1: stp1delta (deletion, microscopy) PMID:23697806
- SPOM_SPAC2H10.01: SPAC2H10.01delta (deletion, microscopy) PMID:23697806
- vps29: vps29delta (deletion, microscopy) PMID:23697806
- tfb6 (transcription factor TFIIH complex subunit Tfb6): tfb6delta (deletion, microscopy) PMID:23697806
- rpl2801: rpl2801delta (deletion, microscopy) PMID:23697806
- rpm2: rpm2delta (deletion, microscopy) PMID:23697806
- SPOM_SPBC2A9.13: SPBC2A9.13delta (deletion, microscopy) PMID:23697806
- SPOM_SPAC31A2.10: SPAC31A2.10delta (deletion, microscopy) PMID:23697806
- caf5: caf5delta (deletion, microscopy) PMID:23697806
- SPOM_SPAC637.03: SPAC637.03delta (deletion, microscopy) PMID:23697806
- dli1: dli1delta (deletion, microscopy) PMID:23697806
- atd2: atd2delta (deletion, microscopy) PMID:23697806
- pib1: pib1delta (deletion, microscopy) PMID:23697806
- wpl1: wpl1delta (deletion, microscopy) PMID:23697806
- mcp6: mcp6delta (deletion, microscopy) PMID:23697806
- inv2: inv2delta (deletion, microscopy) PMID:23697806
- SPOM_SPAC27E2.03C: ola1delta (deletion, microscopy) PMID:23697806
- get4: get4delta (deletion, microscopy) PMID:23697806
- SPOM_SPBPB10D8.02C: SPBPB10D8.02cdelta (deletion, microscopy) PMID:23697806
- SPOM_SPCC777.17C: SPCC777.17cdelta (deletion, microscopy) PMID:23697806
- dus3: dus3delta (deletion, microscopy) PMID:23697806
- mpd1: mpd1delta (deletion, microscopy) PMID:23697806
- liz1: liz1delta (deletion, microscopy) PMID:23697806
- cdb4: cdb4delta (deletion, microscopy) PMID:23697806
- msd1: msd1delta (deletion, microscopy) PMID:23697806; msd1delta (deletion, microscopy) PMID:17486116
- SPOM_SPBPB21E7.09: SPBPB21E7.09delta (deletion, microscopy) PMID:23697806
- SPOM_SPBPB7E8.01: SPBPB7E8.01delta (deletion, microscopy) PMID:23697806
- vps24: vps24delta (deletion, microscopy) PMID:23697806
- SPOM_SPBC32F12.12C: SPBC32F12.12cdelta (deletion, microscopy) PMID:23697806
- fig4: fig4delta (deletion, microscopy) PMID:23697806
- tma23 (ribosome biogenesis protein): tma23delta (deletion, microscopy) PMID:23697806
- vps36: vps36delta (deletion, microscopy) PMID:23697806
- cid16: cid16delta (deletion, microscopy) PMID:23697806
- pom152: pom152delta (deletion, microscopy) PMID:23697806
- gst2: gst2delta (deletion, microscopy) PMID:23697806
- rps602: rps602delta (deletion, microscopy) PMID:23697806
- rnh203: rnh203delta (deletion, microscopy) PMID:23697806
- SPOM_SPACUNK4.17: SPACUNK4.17delta (deletion, microscopy) PMID:23697806
- pre6: pre6delta (deletion, microscopy) PMID:23697806
- mlh1: mlh1delta (deletion, microscopy) PMID:23697806
- ght3: ght3delta (deletion, microscopy) PMID:23697806
- SPOM_SPBC1348.01: SPBC1348.01delta (deletion, microscopy) PMID:23697806
- his4: his4delta (deletion, microscopy) PMID:23697806
- vps55 (protein Vps55): vps55delta (deletion, microscopy) PMID:23697806
- atg11: atg11delta (deletion, microscopy) PMID:23697806
- xpa1: xpa1delta (deletion, microscopy) PMID:23697806
- SPOM_SPAC7D4.13C: SPAC7D4.13cdelta (deletion, microscopy) PMID:23697806
- tri1: tri1delta (deletion, microscopy) PMID:23697806
- sws1: sws1delta (deletion, microscopy) PMID:23697806
- arg3: arg3delta (deletion, microscopy) PMID:23697806
- pan5 (2-dehydropantoate 2-reductase): pan5delta (deletion, microscopy) PMID:23697806
- grx2: grx2delta (deletion, microscopy) PMID:23697806
- pus1: pus1delta (deletion, microscopy) PMID:23697806
- sap14: sap14delta (deletion, microscopy) PMID:23697806
- fkh1: fkh1delta (deletion, microscopy) PMID:23697806; fkh1delta (deletion, microscopy) PMID:11335722
- sec31: sec31delta (deletion, microscopy) PMID:23697806
- SPOM_SPBC405.02C (uncharacterized protein): SPBC405.02cdelta (deletion, microscopy) PMID:23697806
- SPOM_SPBP8B7.26: SPBP8B7.26delta (deletion, microscopy) PMID:23697806
- chl1: chl1delta (deletion, microscopy) PMID:23697806
- pnc1 (nicotinamidase Pnc1): pnc1delta (deletion, microscopy) PMID:23697806
- vps8: vps8delta (deletion, microscopy) PMID:23697806
- leu1: leu1delta (deletion, microscopy) PMID:23697806
- mug51: whr1delta (deletion, microscopy) PMID:23697806
- gyp3: gyp3delta (deletion, microscopy) PMID:23697806
- mde2: mde2delta (deletion, microscopy) PMID:23697806
- SPOM_SPAC6F6.13C: SPAC6F6.13cdelta (deletion, microscopy) PMID:23697806
- gyp2: gyp2delta (deletion, microscopy) PMID:23697806
- whi5: whi5delta (deletion, microscopy) PMID:23697806
- mug56: spo71delta (deletion, microscopy) PMID:23697806
- hht3: hht3delta (deletion, microscopy) PMID:23697806
- wtf19: wtf19delta (deletion, microscopy) PMID:23697806
- csx1: csx1delta (deletion, microscopy) PMID:23697806
- rpn10: rpn10delta (deletion, microscopy) PMID:23697806
- mrpl39: mrpl39delta (deletion, microscopy) PMID:23697806
- coq9: coq9delta (deletion, microscopy) PMID:23697806
- SPOM_SPBC18E5.01: SPBC18E5.01delta (deletion, microscopy) PMID:23697806
- mfs1: mfs1delta (deletion, microscopy) PMID:23697806
- rbd2: rbd2delta (deletion, microscopy) PMID:23697806
- rps1002: rps1002delta (deletion, microscopy) PMID:23697806
- raf1: raf1delta (deletion, microscopy) PMID:23697806
- lon1: lon1delta (deletion, microscopy) PMID:23697806
- SPOM_SPAC10F6.15: SPAC10F6.15delta (deletion, microscopy) PMID:23697806
- rrf1 (translation termination factor Rrf1): rrf1delta (deletion, microscopy) PMID:23697806
- shy1: shy1delta (deletion, microscopy) PMID:23697806
- SPOM_SPCC737.07C: SPCC737.07cdelta (deletion, microscopy) PMID:23697806
- hbs1: hbs1delta (deletion, microscopy) PMID:23697806
- tsc1: tsc1delta (deletion, microscopy) PMID:23697806
- arg7: arg7delta (deletion, microscopy) PMID:23697806
- mct1: mct1delta (deletion, microscopy) PMID:23697806
- msn5 (karyopherin): msn5delta (deletion, microscopy) PMID:23697806
- SPOM_SPAC1687.07: SPAC1687.07delta (deletion, microscopy) PMID:23697806
- map1: map1delta (deletion, microscopy) PMID:23697806
- mel1 (melibiase): mel1delta (deletion, microscopy) PMID:23697806
- shr3: shr3delta (deletion, microscopy) PMID:23697806
- pus2: pus2delta (deletion, microscopy) PMID:23697806
- mmc1: mmc1delta (deletion, microscopy) PMID:23697806
- pxa1: pxa1delta (deletion, microscopy) PMID:23697806
- imt3: imt3delta (deletion, microscopy) PMID:23697806
- ist1: ist1delta (deletion, microscopy) PMID:23697806
- dbl3: dbl3delta (deletion, microscopy) PMID:23697806
- SPOM_SPAC977.17: aqp1delta (deletion, microscopy) PMID:23697806
- cek1: cek1delta (deletion, microscopy) PMID:23697806
- naa15: naa15delta (deletion, microscopy) PMID:23697806
- pha2 (prephenate dehydratase Pha2): pha2delta (deletion, microscopy) PMID:23697806
- SPOM_SPCC24B10.02C: SPCC24B10.02cdelta (deletion, microscopy) PMID:23697806
- par2 (serine/threonine protein phosphatase PP2A regulatory subunit B-56 Par2): par2delta (deletion, microscopy) PMID:23697806; par2delta (deletion, microscopy) PMID:10757751
- srp1: srp1delta (deletion, microscopy) PMID:23697806
- SPOM_SPAPB1A10.13: SPAPB1A10.13delta (deletion, microscopy) PMID:23697806
- pck1: pck1delta (deletion, microscopy) PMID:23697806
- hta1: hta1delta (deletion, microscopy) PMID:23697806
- SPOM_SPAPB24D3.08C: SPAPB24D3.08cdelta (deletion, microscopy) PMID:23697806
- rgs1: rgs1delta (deletion, microscopy) PMID:23697806; rgs1delta (deletion, microscopy) PMID:11554925
- naa50: naa50delta (deletion, microscopy) PMID:23697806
- SPOM_SPAC688.12C: SPAC688.12cdelta (deletion, microscopy) PMID:23697806
- tho3: tho3delta (deletion, microscopy) PMID:23697806
- cyt2: cyt2delta (deletion, microscopy) PMID:23697806
- dfg502: dfg502delta (deletion, microscopy) PMID:23697806
- hpz1: hpz1delta (deletion, microscopy) PMID:23697806
- gal1: gal1delta (deletion, microscopy) PMID:23697806
- pth1: pth1delta (deletion, microscopy) PMID:23697806
- izh3: izh3delta (deletion, microscopy) PMID:23697806
- rmt1: rmt1delta (deletion, microscopy) PMID:23697806
- pex11: pex11delta (deletion, microscopy) PMID:23697806
- sul2: sul2delta (deletion, microscopy) PMID:23697806
- SPOM_SPCC338.18: SPCC338.18delta (deletion, microscopy) PMID:23697806
- tif310: tif310delta (deletion, microscopy) PMID:23697806
- mug153: mug153delta (deletion, microscopy) PMID:23697806
- yos9: yos9delta (deletion, microscopy) PMID:23697806
- ppr1: ppr1delta (deletion, microscopy) PMID:23697806
- acp1 (F-actin-capping protein alpha subunit): acp1+ (wild_type, Overexpression, microscopy) PMID:15743909; acp1delta (deletion, microscopy) PMID:23697806; acp1delta (deletion, microscopy) PMID:15743909
- aly2: aly2delta (deletion, microscopy) PMID:23697806
- sle1: sle1delta (deletion, microscopy) PMID:23697806
- jmj1: jmj1delta (deletion, microscopy) PMID:23697806
- alo1: alo1delta (deletion, microscopy) PMID:23697806
- qcr6: qcr6delta (deletion, microscopy) PMID:23697806
- yhb1: yhb1delta (deletion, microscopy) PMID:23697806
- cyp9: cyp9delta (deletion, microscopy) PMID:23697806
- tim13: tim13delta (deletion, microscopy) PMID:23697806
- gpc1: gpc1delta (deletion, microscopy) PMID:23697806
- dal81: dal81delta (deletion, microscopy) PMID:23697806
- bag102: bag102delta (deletion, microscopy) PMID:23697806
- phb2: phb2delta (deletion, microscopy) PMID:23697806
- SPOM_SPAP27G11.12 (uncharacterized protein): hid3delta (deletion, microscopy) PMID:23697806
- cpy1: cpy1delta (deletion, microscopy) PMID:23697806
- otg1: otg1delta (deletion, microscopy) PMID:23697806
- SPOM_SPAC22A12.14C: SPAC22A12.14cdelta (deletion, microscopy) PMID:23697806
- pub3: pub3delta (deletion, microscopy) PMID:23697806
- rtf1: rtf1delta (deletion, microscopy) PMID:23697806
- abc4: abc4delta (deletion, microscopy) PMID:23697806
- atg1: atg1delta (deletion, microscopy) PMID:23697806
- SPOM_SPBC530.07C: SPBC530.07cdelta (deletion, microscopy) PMID:23697806
- sro7: sro7delta (deletion, microscopy) PMID:23697806
- rpl35A02: rpl35A02delta (deletion, microscopy) PMID:23697806
- SPOM_SPAC683.03: SPAC683.03delta (deletion, microscopy) PMID:23697806
- upf3: upf3delta (deletion, microscopy) PMID:23697806
- SPOM_SPBC3B8.08: SPBC3B8.08delta (deletion, microscopy) PMID:23697806
- zip2: zip2delta (deletion, microscopy) PMID:23697806
- phx1: phx1delta (deletion, microscopy) PMID:23697806; phx1delta (deletion, microscopy) PMID:22646093
- cgs2: cgs2delta (deletion, microscopy) PMID:23697806
- cdd1 (cytidine deaminase Ccd1): cdd1delta (deletion, microscopy) PMID:23697806
- SPOM_SPCC584.13: SPCC584.13delta (deletion, microscopy) PMID:23697806
- SPOM_SPAC22H10.02: SPAC22H10.02delta (deletion, microscopy) PMID:23697806
- but2: but2delta (deletion, microscopy) PMID:23697806
- nrl1: nrl1delta (deletion, microscopy) PMID:23697806
- mug162: mug162delta (deletion, microscopy) PMID:23697806
- cmk1: cmk1delta (deletion, microscopy) PMID:23697806
- dpp1 (dipeptidyl peptidase): dpp1delta (deletion, microscopy) PMID:23697806
- wdr7: wdr7delta (deletion, microscopy) PMID:23697806
- ada1: ada1delta (deletion, microscopy) PMID:23697806
- fnx2: fnx2delta (deletion, microscopy) PMID:23697806
- SPOM_SPBC11C11.01: SPBC11C11.01delta (deletion, microscopy) PMID:23697806
- tfs1: tfs1delta (deletion, microscopy) PMID:23697806
- ubp5: ubp5delta (deletion, microscopy) PMID:23697806
- frp2: frp2delta (deletion, microscopy) PMID:23697806
- SPOM_SPAPB1A11.03: SPAPB1A11.03delta (deletion, microscopy) PMID:23697806
- nop52: nop52delta (deletion, microscopy) PMID:23697806
- avt5: avt5delta (deletion, microscopy) PMID:23697806
- reb1: reb1delta (deletion, microscopy) PMID:23697806
- omh1: omh1delta (deletion, microscopy) PMID:19054127
- ani1: ani1delta (deletion, microscopy) PMID:23697806
- cnx1: cnx1-mini (partial_amino_acid_deletion, Not assayed or wild type, microscopy) PMID:17230581; cnx1-ss14 (partial_amino_acid_deletion, Not assayed or wild type, microscopy) PMID:17230581; cnx1-smini (partial_amino_acid_deletion, Not assayed or wild type, microscopy) PMID:17230581; 1 more
- SPOM_SPBC530.11C: SPBC530.11cdelta (deletion, microscopy) PMID:23697806
- pgp1: pgp1delta (deletion, microscopy) PMID:23697806
- rqt2: rqt2delta (deletion, microscopy) PMID:23697806
- SPOM_SPAPJ695.01C: SPAPJ695.01cdelta (deletion, microscopy) PMID:23697806
- lcl3: lcl3delta (deletion, microscopy) PMID:23697806
- SPOM_SPAC1F5.03C: SPAC1F5.03cdelta (deletion, microscopy) PMID:23697806
- trm732: trm732delta (deletion, microscopy) PMID:23697806
- qcr2: qcr2delta (deletion, microscopy) PMID:23697806
- fau1: fau1delta (deletion, microscopy) PMID:23697806
- coq12: coq12delta (deletion, microscopy) PMID:23697806
- gid10: gid10delta (deletion, microscopy) PMID:23697806
- iwr1 (RNA polymerase II nuclear import protein Iwr1): iwr1delta (deletion, microscopy) PMID:23697806
- rcr1: rcr1delta (deletion, microscopy) PMID:23697806
- nep2: nep2delta (deletion, microscopy) PMID:23697806
- SPOM_SPAC3C7.13C: SPAC3C7.13cdelta (deletion, microscopy) PMID:23697806
- dri1: dri1delta (deletion, microscopy) PMID:23697806
- rer1: rer1delta (deletion, microscopy) PMID:23697806
- yip11: yip11delta (deletion, microscopy) PMID:23697806
- eca39: eca39delta (deletion, microscopy) PMID:23697806
- ras1: ras1-S40 (amino_acid_mutation, Not assayed or wild type, microscopy) PMID:9133664
- pus3: pus3delta (deletion, microscopy) PMID:23697806
- rhn1: rhn1delta (deletion, microscopy) PMID:23697806
- pex6: pex6delta (deletion, microscopy) PMID:23697806
- SPOM_SPAPB24D3.02C: SPAPB24D3.02cdelta (deletion, microscopy) PMID:23697806
- snf22: snf22delta (deletion, microscopy) PMID:23697806
- hdd1: hdd1delta (deletion, microscopy) PMID:23697806
- set1: set1delta (deletion, microscopy) PMID:12193658
- fsc1: fsc1delta (deletion, microscopy) PMID:23697806
- met3: met3delta (deletion, microscopy) PMID:23697806
- leu2: leu2delta (deletion, microscopy) PMID:23697806
- rec14: rec14delta (deletion, microscopy) PMID:23697806
- ucp6: ucp6delta (deletion, microscopy) PMID:23697806
- rit1: rit1delta (deletion, microscopy) PMID:23697806
- grp2: grp2delta (deletion, microscopy) PMID:23697806
- efm2: efm2delta (deletion, microscopy) PMID:23697806
- csn4: csn4delta (deletion, microscopy) PMID:23697806
- meu34: meu34delta (deletion, microscopy) PMID:23697806
- ltc1: ltc1delta (deletion, microscopy) PMID:23697806; ltc1delta (deletion, microscopy) PMID:32320462
- rps1202: rps1202delta (deletion, microscopy) PMID:23697806
- psl1: psl1delta (deletion, microscopy) PMID:23697806
- byr3 (translational activator, zf-CCHC type zinc finger protein): byr3delta (deletion, microscopy) PMID:23697806
- SPOM_SPCC663.09C: SPCC663.09cdelta (deletion, microscopy) PMID:23697806
- bdc1 (bromodomain-containing protein 1): bdc1delta (deletion, microscopy) PMID:23697806
- tup11: tup11delta (deletion, microscopy) PMID:23697806
- apl6: apl6delta (deletion, microscopy) PMID:23697806
- sib1: sib1delta (deletion, microscopy) PMID:23697806
- gbs1: gbs1delta (deletion, microscopy) PMID:23697806; gbs1delta (deletion, microscopy) PMID:15797925
- mug126: mug126delta (deletion, microscopy) PMID:23697806
- adh8: adh8delta (deletion, microscopy) PMID:23697806
- rad17: rad17delta (deletion, microscopy) PMID:23697806
- rec24: rec24delta (deletion, microscopy) PMID:23697806
- tad1: tad1delta (deletion, microscopy) PMID:23697806
- ppk9: ppk9delta (deletion, microscopy) PMID:23697806
- SPOM_SPAPB2B4.06: SPAPB2B4.06delta (deletion, microscopy) PMID:23697806
- SPOM_SPCC550.08: SPCC550.08delta (deletion, microscopy) PMID:23697806
- cce1: cce1delta (deletion, microscopy) PMID:23697806
- mug73: mug73delta (deletion, microscopy) PMID:23697806
- SPOM_SPCC70.10: SPCC70.10delta (deletion, microscopy) PMID:23697806
- his1: his1delta (deletion, microscopy) PMID:23697806
- pud1: pud1delta (deletion, microscopy) PMID:23697806
- ssp2: ssp2delta (deletion, microscopy) PMID:23697806
- rpl1802: rpl1802delta (deletion, microscopy) PMID:23697806
- SPOM_SPCC4B3.06C: SPCC4B3.06cdelta (deletion, microscopy) PMID:23697806
- SPOM_SPAC24H6.10C: aro4delta (deletion, microscopy) PMID:23697806
- rpp203: rpp203delta (deletion, microscopy) PMID:23697806
- SPOM_SPCC70.08C: SPCC70.08cdelta (deletion, microscopy) PMID:23697806
- cbl1: cbl1delta (deletion, microscopy) PMID:23697806
- rmt2: rmt2delta (deletion, microscopy) PMID:23697806
- dal1: dal1delta (deletion, microscopy) PMID:23697806
- SPOM_SPBC8E4.03: agm3delta (deletion, microscopy) PMID:23697806
- SPOM_SPCC663.08C: SPCC663.08cdelta (deletion, microscopy) PMID:23697806
- sts5: sts5delta (deletion, microscopy) PMID:23697806
- acs1: acs1delta (deletion, microscopy) PMID:23697806
- gsk31: gsk31delta (deletion, microscopy) PMID:23697806
- mug121: mug121delta (deletion, microscopy) PMID:23697806
- ubp1: ubp1delta (deletion, microscopy) PMID:23697806
- siw14 (inositol pyrophosphatase Siw14): siw14delta (deletion, microscopy) PMID:23697806
- caf1: caf1delta (deletion, microscopy) PMID:23697806
- SPOM_SPCC191.10: SPCC191.10delta (deletion, microscopy) PMID:23697806
- emr1: emr1delta (deletion, microscopy) PMID:23697806
- cum1: cum1delta (deletion, microscopy) PMID:23697806
- SPOM_SPBC16A3.14: SPBC16A3.14delta (deletion, microscopy) PMID:23697806
- apn1: apn1delta (deletion, microscopy) PMID:23697806
- swd22: swd22delta (deletion, microscopy) PMID:23697806
- clr1: clr1delta (deletion, microscopy) PMID:23697806
- mmd1 (deoxyhypusine hydroxylase): mmd1delta (deletion, microscopy) PMID:23697806
- aip1: aip1delta (deletion, microscopy) PMID:23697806
- SPOM_SPAC9.02C: SPAC9.02cdelta (deletion, microscopy) PMID:23697806
- otu2: otu2delta (deletion, microscopy) PMID:23697806
- nit1: nit1delta (deletion, microscopy) PMID:23697806
- csc4: csc4delta (deletion, microscopy) PMID:23697806
- apm4: apm4delta (deletion, microscopy) PMID:23697806
- mug163 (protein mug163): mug163delta (deletion, microscopy) PMID:23697806
- tae1: tae1delta (deletion, microscopy) PMID:23697806
- mug157: mug157delta (deletion, microscopy) PMID:23697806
- myp2: myp2::his7 (disruption, Null, microscopy) PMID:9398685
- atg1802: atg1802delta (deletion, microscopy) PMID:23697806
- SPOM_SPAC750.06C: SPAC750.06cdelta (deletion, microscopy) PMID:23697806
- bor1: bor1delta (deletion, microscopy) PMID:23697806
- rps5: rps5delta (deletion, microscopy) PMID:23697806
- gda1: gda1delta (deletion, microscopy) PMID:23697806
- lnp1: lnp1delta (deletion, microscopy) PMID:23697806
- tlh2: tlh2delta (deletion, microscopy) PMID:23697806
- hmt1: hmt1delta (deletion, microscopy) PMID:23697806
- pfd5: pfd5delta (deletion, microscopy) PMID:23697806; pfd5delta (deletion, microscopy) PMID:11683500
- rei1: rei1delta (deletion, microscopy) PMID:23697806
- ltc2: ltc2delta (deletion, microscopy) PMID:23697806
- dbl7: dbl7delta (deletion, microscopy) PMID:23697806
- gcs2: gcs2delta (deletion, microscopy) PMID:23697806
- hip1: hip1delta (deletion, microscopy) PMID:23697806; hip1delta (deletion, microscopy) PMID:25602522
- spo6 (Spo4-Spo6 kinase complex regulatory subunit Spo6): spo6delta (deletion, microscopy) PMID:23697806
- sfr1 (DNA recombination mediator Sfr1): sfr1delta (deletion, microscopy) PMID:23697806
- SPOM_SPAC1F7.11C: SPAC1F7.11cdelta (deletion, microscopy) PMID:23697806
- btb3: btb3delta (deletion, microscopy) PMID:23697806
- mxr1: mxr1delta (deletion, microscopy) PMID:23697806
- tim18: sdh4delta (deletion, microscopy) PMID:23697806
- slx4: slx4delta (deletion, microscopy) PMID:23697806
- rga7 (Rho-type GTPase-activating protein Rga7): rga7delta (deletion, microscopy) PMID:23697806
- trm44: trm44delta (deletion, microscopy) PMID:23697806
- hsp9: hsp9delta (deletion, microscopy) PMID:23697806
- cda1: cda1delta (deletion, microscopy) PMID:23697806
- SPOM_SPBC12C2.04: SPBC12C2.04delta (deletion, microscopy) PMID:23697806
- img2: img2delta (deletion, microscopy) PMID:23697806
- dsh1: dsh1delta (deletion, microscopy) PMID:23697806
- rdp1: rdp1delta (deletion, microscopy) PMID:23697806
- est1: est1delta (deletion, microscopy) PMID:23697806
- amt3 (plasma membrane ammonium transmembrane transporter Amt3): amt3delta (deletion, microscopy) PMID:23697806
- ssr4: ssr4delta (deletion, microscopy) PMID:23697806
- urk1: urk1delta (deletion, microscopy) PMID:23697806
- ste13: ste13delta (deletion, microscopy) PMID:23697806
- pby1: pby1delta (deletion, microscopy) PMID:23697806
- SPOM_SPBC20F10.02C: SPBC20F10.02cdelta (deletion, microscopy) PMID:23697806
- SPOM_SPAC10F6.14C: SPAC10F6.14cdelta (deletion, microscopy) PMID:23697806; SPAC10F6.14cdelta (deletion, microscopy) PMID:15797925
- leo1: leo1delta (deletion, microscopy) PMID:23697806
- trm8: trm8delta (deletion, microscopy) PMID:23697806
- caa1: caa1delta (deletion, microscopy) PMID:23697806
- psi1: psi1delta (deletion, microscopy) PMID:23697806
- ago1: ago1delta (deletion, microscopy) PMID:23697806
- spg4: spg4delta (deletion, microscopy) PMID:23697806
- SPOM_SPBC1271.03C: SPBC1271.03cdelta (deletion, microscopy) PMID:23697806
- tmf1: tmf1delta (deletion, microscopy) PMID:23697806
- bqt4: bqt4delta (deletion, microscopy) PMID:23697806

Phenotype: viable vegetative cell with normal cell morphology
A cell phenotype observed in the vegetative growth phase of the life cycle in which a cell has normal volume, dimensions and shape, and is viable.
Identifier: FYPO:0002177
Synonyms: viable vegetative cell with normal cell shape and size; viable vegetative cell with normal morphology
Parent terms: is a normal vegetative cell morphology; is a viable vegetative cell
